Set: detection of mechanical stimulus involved in sensory perception
Species: Homo sapiens
Database: Harmonizome dataset GO Biological Process Annotations
Description: The series of events in which a mechanical stimulus is received and converted into a molecular signal as part of sensory perception. (Gene Ontology, GO_0050974)
Link: http://amigo.geneontology.org/amigo/term/GO:0050974
Set type: biological process
Association: gene-biological process associations from curated gene annotations
Measurement: association by literature curation

Genes (27):
- ADGRV1 (adhesion G protein-coupled receptor V1)
- ASIC2 (acid sensing ion channel subunit 2)
- ASIC3 (acid sensing ion channel subunit 3)
- ATP2B2 (ATPase plasma membrane Ca2+ transporting 2)
- CHRNA10 (cholinergic receptor nicotinic alpha 10 subunit)
- CHRNA9 (cholinergic receptor nicotinic alpha 9 subunit)
- COL11A1 (collagen type XI alpha 1 chain)
- FYN (FYN proto-oncogene, Src family tyrosine kinase)
- GRIN2B (glutamate ionotropic receptor NMDA type subunit 2B)
- HPN (hepsin)
- HTR2A (5-hydroxytryptamine receptor 2A)
- ITGA2 (integrin subunit alpha 2)
- KCNA1 (potassium voltage-gated channel subfamily A member 1)
- KCNK4 (potassium two pore domain channel subfamily K member 4)
- KIT (KIT proto-oncogene, receptor tyrosine kinase)
- LHFPL5 (LHFPL tetraspan subfamily member 5)
- MKKS (MKKS centrosomal shuttling protein)
- NTRK1 (neurotrophic receptor tyrosine kinase 1)
- PIEZO2 (piezo type mechanosensitive ion channel component 2)
- SERPINE2 (serpin family E member 2)
- SLC12A2 (solute carrier family 12 member 2)
- SOX2 (SRY-box transcription factor 2)
- STRC (stereocilin)
- TMC1 (transmembrane channel like 1)
- TMC2 (transmembrane channel like 2)
- TNF (tumor necrosis factor)
- TRPA1 (transient receptor potential cation channel subfamily A member 1)
